Organism: Mus musculus
Source: Gene Ontology annotations
Aspect: molecular function
Evidence codes: IEA electronic annotation; ISO sequence orthology; ISS sequence or structural similarity

Genes annotated directly (1):
- B3galnt1 (UDP-GalNAc:betaGlcNAc beta 1,3-galactosaminyltransferase, polypeptide 1): enables, IEA; ISS; ISO

GO term: galactosylgalactosylglucosylceramide beta-D-acetylgalactosaminyltransferase activity
Catalysis of the reaction: UDP-N-acetyl-D-galactosamine + alpha-D-galactosyl-(1->4)-beta-D-galactosyl-(1->4)-beta-D-glucosylceramide = UDP + beta-N-acetyl-D-galactosaminyl-(1->3)-alpha-D-galactosyl-(1->4)-beta-D-galactosyl-(1->4)-beta-D-glucosylceramide.
Identifier: GO:0047273
Synonyms: globotriosylceramide beta-1,6-N-acetylgalactosaminyltransferase activity
Parent terms: is a acetylgalactosaminyltransferase activity
